phenelzine
Homo sapiens, DrugCentral

Targets (12):
- AOC3 (amine oxidase copper containing 3): pIC50 7.7; enzyme
- CYP2C19 (cytochrome P450 family 2 subfamily C member 19): pIC50 6.097; enzyme
- CYP2C8 (cytochrome P450 family 2 subfamily C member 8): inhibitor; pKi 5.14; enzyme
- CYP2C9 (cytochrome P450 family 2 subfamily C member 9): pIC50 5.398; enzyme
- CYP2D6 (cytochrome P450 family 2 subfamily D member 6 (gene/pseudogene)): pIC50 6; enzyme
- CYP3A4 (cytochrome P450 family 3 subfamily A member 4): pIC50 5.699; enzyme
- GFER (growth factor, augmenter of liver regeneration): pAC50 5.12; enzyme
- IDO1 (indoleamine 2,3-dioxygenase 1): pIC50 4.85; enzyme
- KDM1A (lysine demethylase 1A): pKi 4.75; enzyme
- MAOA (monoamine oxidase A): inhibitor; mechanism of action; pIC50 6.836; enzyme
- MAOB (monoamine oxidase B): inhibitor; mechanism of action; pKi 7.82; enzyme
- SLC6A3 (solute carrier family 6 member 3): pKi 5.076; transporter
